Organism: Rattus norvegicus
Source: miEAA, miRWalk GO mature

microRNAs (5):
rno-miR-145-5p rno-let-7d-5p rno-miR-29b-3p rno-miR-18a-5p rno-miR-124-3p

microRNA set: GO0051602 response to electrical stimulus
